# MDAMB435S

Organism: Homo sapiens
Source: Harmonizome dataset CCLE Cell Line Gene Expression Profiles
Set type: cell line
Association: gene-cell line associations by differential expression of gene across cell lines
Measurement: gene expression by microarray

This cell line was originally described as a spindle shaped variant of the parental MDA-MB-435 strain isolated from the pleural effusion of a 31 year old female with metastatic, ductal adenocarcinoma of the breast. However, recent studies have reported that this line is cross-contaminated with is the M14 melanoma line. (BRENDA Tissue and Enzyme Source Ontology, BTO_0003941)

High expression (325):
LOC100507547, LOC100506457, SHROOM4, KRABD4, APOBEC3F, TBC1D23, CIP2A, CEP63, TIMMDC1, FAM133A, GNAS-AS1, ANAPC13, SH3TC2, HAR1A, C16orf95, NIT2, CCDC140, SLC25A5-AS1, BFSP1, CLDND2, SAAL1, CARD19, OSGEPL1, NIF3L1, MRPS22,
LINC00326, CRIPT, RMDN1, LOC100506368, UQCC4, BBS12, TTC14, LINC00189, LOC100506289, HPS5, SNX1, RPS19BP1, TRIOBP, USE1, POPDC1-AS1, COX5B, NDUFAF7, RARS1, SUCLG2, CMSS1, SLC25A26, IL1RAPL1, MAGEC2, LOC401052, SETD4,
BBX, LPCAT2, RNMT, SLIRP, ST20-AS1, TMEM17, LOC100130428, ASPA, KCNQ1OT1, C22orf46P, TMF1, HEMK1, GPANK1, COMMD4, SLU7, TRMO, OXLD1, ETAA1, RNASEH2C, INPP5F, FLJ37201, COX7B, SPIN3, ACCS, MIMS1,
CFAP36, MOG, OARD1, SLC26A2, OGFOD1, CATSPERE, ARL6IP5, TSC22D1-AS1, UBA3, H2AP, MCTS1, ASB3, BBS2, THAP6, MVB12A, FMNL2, PART1, PMM1, PRDX5, TTK, TOMM22, TRMT10C, TTC9C, PDZD11, ADSL,
CCDC77, TTC1, KIF6, HCG27, OSER1, CIAO1, MRPL23, OLIG1, PIGB, LOC100507194, PSMB7, GALK2, SLC24A1, CEP162, TCTA, MED31, NTAN1, NSUN3, CHM, LOC339803, IFT81, NCBP2, MPP4, TIMM10B, SKIC8,
ATP6V1E1, SIRPD, RSRC1, KHDRBS3, TMEM67, ERVK13-1, HAUS6, TSPO, SDHAF2, CHCHD5, GTF2H1, SAMM50, LINC00339, SNRPB2, HMMR, MED7, ZNF557, GAL3ST4, CCDC15, LOC100289361, ANO3, TCEAL1, GATD1, TIMM8A, PRSS33,
PSMG4, LOC440028, SGO2, BMX, GEMIN6, KLHDC10, SLC67A1-AS, USP16, IQSEC2, FANCB, MRPL17, SYNM, HCCS, CBX7, SETD9, HEXIM2, SHQ1, MMP3, RSPH9, ATR, C1QBP, RSPRY1, PDP1, EMG1, RBM45,
MYLK-AS1, ROPN1, EFHC1, C9orf85, RLIM, HSPA1L, SEC24B-AS1, RCCD1, ROPN1L, LINC00327, MTIF2, PSME3IP1, ABHD10, FOXN2, LOC100507283, TOPORS, URB1-DT, DMAC1, SLC25A14, KLRC3, MYLK4, COPG2, RPL32P3, NMRK1, POLR2F,
COA5, MRPS18A, STK32B, PAX3, CHN1, DPM1, TOMM70, APOBEC3C, MT1F, AKNAD1, ASB9, SERGEF, SYT14, SNX10, ARHGAP12, HTRA2, LOC100505498, GUCD1, DYNLT3, NSUN6, RPL36, ANKRD54, CBY1, NMD3, LOC100272217,
DNAJC28, ZNF654, TCEAL8, LOC100507316, NRBP2, PLXNB3, NUP35, HTATIP2, EIF2A, PIK3C3, DTWD1, ZNF436-AS1, NPHP1, ISY1, LINC02915, COL9A1, MSANTD2, ART3, NEURL2, RPL39L, CENPA, ACOT8, CALM2, SYTL2, KIAA0753,
SNED1, TMX4, HSPBAP1, SLC30A6, EIF3G, C1RL-AS1, ZNF674, PTAR1, COX7A2, SSUH2, RFTN2, TRPM2, CCDC14, MED11, VMA21, C5orf34, CDC37, MRPL3, BNIP2, SERTAD4-AS1, PLEKHS1, SYTL5, ZBTB3, HLA-DQB1, SCRG1,
NECAB1, CLHC1, MEIG1, CNBD1, EIF6, MICOS13, CEBPZ, RTL9, PCDHB9, MORC3, RNF125, STUB1, UCN, PRPF18, CEP41, TFAP2C, PARP11, RAD54B, FOXR2, B3GALT2, POU1F1, JRKL, AKIP1, HJURP, UGP2,
MOSPD2, IL7, PIMREG, CD109, ZCCHC17, KRT9, PJVK, TYMSOS, RYK, ZPR1, TSNARE1, ZNF785, RBX1, TMEM45A, PARVB, RPE, RPL23AP32, ACP5, BBS5, NR0B1, SLC25A35, TRPV1, ZXDA, TMEM220, ALKBH3

Low expression (234):
TOX4, ATP2A2, KRTCAP2, CEND1, LOC284578, PRCC, RARRES2, GNLY, TMEM252, PAX2, RPS6KB1, LILRB4, NTRK1, NEUROG2, CLPTM1, PRDX1, BRINP3, PRLHR, ERG28, DAO, ZFAND4, LOC151121, GJD3, PRRC2C, ATP11A,
WNT4, HIP1R, CACNG4, ADAR, DNAJC11, PRAP1, HNRNPA0, MACROH2A1, TMEM161A, LOC100507033, DMBX1, GANAB, PGD, HMGB4, LMOD3, ADGRB1, TAF15, SGK2, MXRA8, GPR183, MMACHC, DUS2, ZBTB32, SIRT3, AARS1,
ACKR5, IL27, SLC4A9, CASKIN1, DHX34, EP400, MVD, ACIN1, ATP2A3, BCAS1, NACAD, LTAP1, PSMD3, EGFLAM-AS2, AOC4P, ZBTB40, NUP188, IL1RAPL2, USP10, SRSF4, GSK3A, CLNK, INO80, NEK9, CERS2,
RAB42, WNK2, TBL2, POR, DDX42, IGLV4-3, LRRC75B, CLK2, NPR1, PAF1, SELENOF, BEND3, ITGB4, STATH, SCAP, SPATA32, HNRNPUL1, CLIP3, CACNG1, TRRAP, PLEKHG6, PSTPIP1, MYH11, GCN1, SIGLEC1,
LINC00028, DGCR5, XRRA1, ZFAT, RDH11, FTL, SHH, DCTN2, FBXO42, NEK3, BTBD7, WDR62, MED24, ISOC1, ITIH6, CHD8, CDH15, KHDRBS1, C15orf62, ATG9B, PTDSS2, LDHD, TLX1, NMT1, BUD23,
PNRC2, CLCN7, PRKN, ELOA2, RASAL1, NNAT, ACTL6B, PWRN2, KLHDC7B, PIWIL4, RNASE7, STPG3, APH1A, SLC25A39, FUS, TMEM259, HDAC3, LINC00301, DAPK3, UPF1, ACLY, GTF2I, EMC1, CYP2C8, PPT1,
GLG1, ACACA, KRABD2, RHBDD2, SLC35B1, MOV10L1, CABP5, ZNF865, C4BPB, SLC9A1, ADCY8, SLC34A2, ZNF239, GLYR1, KLF17, LPO, ASH1L, ZAR1, RBBP8NL, IRAK1BP1, PRMT5, WDR87, EXO5, CNGB1, PRRC2A,
ALOX5, ATP6AP1, CHI3L1, CCDC42, HS3ST1, TAF6L, C2CD4B, ZMAT2, SCGB1C1, WFDC5, DENND2C, ZNF713, NCSTN, XPR1, MYH6, C20orf181, LOC286359, SCRT1, LMAN1, ESYT1, CDC50B, MAML1, GHRH, ILDR1, YY1AP1,
MPZL1, AP1G1, HSPA5, CXCL17, RBFOX3, JUND, ZNF843, PRDM5, PRM1, STRA6, PPP1R2C, GSC, SLC39A1, ZC3H18, PCDHA5, ATP6V0C, ALDH3A1, BEND5, C4orf17, TMEM45B, EHMT1, BTBD17, NKX2-8, EDC4, SUPT6H,
LLGL1, ZNF354C, CLDN19, LOC100652931, YWHAG, KPNA3, PALMD, MSI1, KCNC4
